nuclear type mitochondrial complex I deficiency 29
Drosophila melanogaster, Alliance of Genome Resources disease annotations

A nuclear type mitochondrial complex I deficiency that has material basis in homozygous or compound heterozygous mutation in the TMEM126B gene on chromosome 11q14.1.

Identifier: DOID:0112084
Synonyms: MC1DN29; TMEM126B-RELATED CONDITION
Parent terms: is a autosomal recessive disease; is a nuclear type mitochondrial complex I deficiency
Evidence codes: IEA electronic annotation

Associated genes (1):
- CG13392 (uncharacterized protein): implicated via orthology, IEA based on TMEM126B (Hsa)
